# PMC5815852-elife-30842-fig2-data1.xls-down To 30Mg kg-Unnamed 1

Organism: Homo sapiens
Source: Enrichr library Rummagene signatures
Set type: gene sets mined from supplementary tables of open-access papers
Resource: https://rummagene.com/

Labelled down (22):
- A1BG (alpha-1-B glycoprotein)
- AACS (acetoacetyl-CoA synthetase)
- ACOT1 (acyl-CoA thioesterase 1)
- ACOT2 (acyl-CoA thioesterase 2)
- ALDH3A2 (aldehyde dehydrogenase 3 family member A2)
- APOA4 (apolipoprotein A4)
- AQP8 (aquaporin 8)
- CYP2B6 (cytochrome P450 family 2 subfamily B member 6)
- CYP2C18 (cytochrome P450 family 2 subfamily C member 18)
- DCT (dopachrome tautomerase)
- G0S2 (G0/G1 switch 2)
- GSTT2 (glutathione S-transferase theta 2 (gene/pseudogene))
- GSTT2B (glutathione S-transferase theta 2B)
- MFSD2A (MFSD2 lysolipid transporter A, lysophospholipid)
- NT5E (5'-nucleotidase ecto)
- PLTP (phospholipid transfer protein)
- SERINC2 (serine incorporator 2)
- SERPINA7 (serpin family A member 7)
- SLC25A17 (solute carrier family 25 member 17)
- SOCS2 (suppressor of cytokine signaling 2)
- TBC1D9B (TBC1 domain family member 9B)
- TUBB2B (tubulin beta 2B class IIb)

Study: PMC5815852
